Organism: Homo sapiens
Source: Harmonizome dataset DisGeNET Gene-Disease Associations
Set type: disease
Association: gene-disease associations curated from genetic association studies
Measurement: genetic association by data aggregation from genome-wide association and other genetic association studies

Genes (15):
- LPIN2 (lipin 2)
- GLI1 (GLI family zinc finger 1)
- SLCO2A1 (solute carrier organic anion transporter family member 2A1)
- TNFRSF1B (TNF receptor superfamily member 1B)
- IGH (immunoglobulin heavy locus)
- ATM (ATM serine/threonine kinase)
- CXCR4 (C-X-C motif chemokine receptor 4)
- CD28 (CD28 molecule)
- HPGD (15-hydroxyprostaglandin dehydrogenase)
- EVC (EvC ciliary complex subunit 1)
- CCND1 (cyclin D1)
- DYNC2LI1 (dynein cytoplasmic 2 light intermediate chain 1)
- MYC (MYC proto-oncogene, bHLH transcription factor)
- CTLA4 (cytotoxic T-lymphocyte associated protein 4)
- EVC2 (EvC ciliary complex subunit 2)

Set: Abnormality Of Bone Marrow Cell Morphology
An anomaly of the form or number of cells in the bone marrow. (Human Phenotype Ontology, HP_0005561)
Link: https://www.disgenet.org/browser/0/1/0/C4021634
